positive regulation of vascular endothelial growth factor production
Mus musculus, Gene Ontology annotations

Any process that increases or activates the frequency, rate, or extent of production of vascular endothelial growth factor.

Identifier: GO:0010575
Parent terms: is a positive regulation of cytokine production; is a regulation of vascular endothelial growth factor production
Regulates: positively regulates vascular endothelial growth factor production
Aspect: biological process
Evidence codes: IBA biological aspect of ancestor; IDA direct assay; IEA electronic annotation; IGI genetic interaction; IMP mutant phenotype; ISO sequence orthology; ISS sequence or structural similarity

Genes annotated directly (21):
- Adora2b (adenosine A2b receptor): acts upstream of or within, IMP PMID:18559975
- AI182371 (expressed sequence AI182371): involved in, ISO
- Bsg (basigin): involved in, ISO; ISS
- C3ar1 (complement component 3a receptor 1): involved in, IMP PMID:16452172
- C5ar1 (complement component 5a receptor 1): involved in, IMP PMID:16452172
- Cxcl17 (C-X-C motif chemokine ligand 17): involved in, ISS; IBA; IEA; ISO
- Cyp1b1 (cytochrome P450, family 1, subfamily b, polypeptide 1): involved in, IMP PMID:23568032
- Eif2ak3 (eukaryotic translation initiation factor 2 alpha kinase 3): involved in, IMP (happens during cellular response to glucose starvation) PMID:22915762; ISO
- Gata4 (GATA binding protein 4): involved in, IDA PMID:17975667
- Hif1a (hypoxia inducible factor 1, alpha subunit): involved in, ISS; ISO; IEA
- Il1a (interleukin 1 alpha): involved in, IMP PMID:12598651
- Il1b (interleukin 1 beta): involved in, IMP PMID:12598651; IEA; ISO
- Il6 (interleukin 6): involved in, ISO
- Isl1 (ISL1 transcription factor, LIM/homeodomain): involved in, IDA PMID:22727192
- Nodal (nodal growth differentiation factor): acts upstream of, ISO
- Nox1 (NADPH oxidase 1): involved in, IEA
- Ptgs2 (prostaglandin-endoperoxide synthase 2): involved in, ISO
- Rora (RAR-related orphan receptor alpha): involved in, ISS; IEA; ISO
- Stat3 (signal transducer and activator of transcription 3): acts upstream of, ISO
- Sulf1 (sulfatase 1): involved in, IGI with Sulf2 (occurs in podocyte) PMID:21719793; IBA; IEA
- Sulf2 (sulfatase 2): involved in, IGI with Sulf1 (occurs in podocyte) PMID:21719793; IBA; IEA

Genes annotated directly: involved in, IEA; ISO (9):
Arnt Atf4 Brca1 C3 Ccbe1 Flt4 Hc Hpse Rela
